DG(18:3(6Z,9Z,12Z)/18:3(6Z,9Z,12Z)/0:0)
Homo sapiens, Harmonizome dataset HMDB Metabolites of Enzymes

Link: http://www.hmdb.ca/metabolites/HMDB07278
Set type: metabolite
Association: protein-metabolite associations by manual literature curation
Measurement: association by literature curation

Genes (120):
AGK, AKAP13, ARAF, ARHGAP29, ARHGAP45, ARHGEF2, ARHGEF28, AWAT1, AWAT2, BRAF, CDC42BPA, CDC42BPB, CDC42BPG, CDIPT, CDS1, CDS2, CEL, CHN1, CHN2, CHPT1, CIT, DAGLA, DAGLB, DEF8, DGAT1,
DGAT2, DGAT2L6, DGKA, DGKB, DGKD, DGKE, DGKG, DGKH, DGKI, DGKK, DGKQ, DGKZ, GAL3ST1, GMIP, KSR1, KSR2, LIPC, LIPE, LIPF, LIPG, LPL, MOGAT1, MOGAT2, MOGAT3, MYO9A,
MYO9B, PCYT1A, PDZD8, PGS1, PITPNM1, PLCB1, PLCB2, PLCB3, PLCB4, PLCD1, PLCD3, PLCD4, PLCE1, PLCG1, PLCG2, PLCH1, PLCH2, PLCZ1, PLEKHM1, PLEKHM1P1, PLEKHM3, PLPP1, PLPP2, PLPP3, PNLIP,
PNLIPRP1, PNLIPRP2, PNLIPRP3, PNPLA2, PNPLA3, PNPLA4, PRKCA, PRKCB, PRKCD, PRKCE, PRKCG, PRKCH, PRKCI, PRKCQ, PRKCZ, PRKD1, PRKD2, PRKD3, RACGAP1, RAF1, RAPGEF2, RASGRP1, RASGRP2, RASGRP3, RASGRP4,
RASSF1, RASSF5, ROCK1, ROCK2, SGMS1, SGMS2, SNTG1, STAC, STAC2, STAC3, TNS2, TRPC3, TRPC6, TRPC7, UNC13A, UNC13B, UNC13C, VAV1, VAV2, VAV3
